monoatomic anion:sodium symporter activity
Canis lupus familiaris, Gene Ontology annotations

Enables the transfer of a solute or solutes from one side of a membrane to the other according to the reaction: monoatomic anion(out) + Na+(out) = monoatomic anion(in) + Na+(in).

Identifier: GO:0015373
Parent terms: is a monoatomic anion:monoatomic cation symporter activity; is a solute:sodium symporter activity
Child terms with annotated genes: sodium:iodide symporter activity (1); sodium:chloride symporter activity (15)
Aspect: molecular function
Evidence codes: IEA electronic annotation

Genes annotated directly (1):
- SLC5A5 (solute carrier family 5 member 5): enables, IEA

Further genes annotated to more specific terms (15):
SLC12A1 SLC12A2 SLC12A3 SLC18A1 SLC18A2 SLC6A1 SLC6A11 SLC6A12 SLC6A13 SLC6A18 SLC6A2 SLC6A3 SLC6A4 SLC6A6 SLC6A8
